RERE (arginine-glutamic acid dipeptide repeats)
Homo sapiens, RegNetwork

Targets (16):
ALG13, ATN1, CBFA2T2, ECM1, EFEMP1, EFEMP2, KAT6A, KRTAP4-12, PLSCR1, PRRC2A, PRRC2B, PSMA3, RBFOX2, TRIM22, TRIP6, ZMYND8
